Organism: Mus musculus
Source: miEAA, NPInter mature

microRNAs (8):
- mmu-miR-1949
- mmu-miR-211-5p
- mmu-miR-298-5p
- mmu-miR-302c-3p
- mmu-miR-330-3p
- mmu-miR-672-5p
- mmu-miR-709
- mmu-miR-763

microRNA set: Tgfbrap1
